Set: PMC9691391-7945884.f3.pdf-214-ENSG00000183621 ZNF438
Species: Homo sapiens
Database: Enrichr library Rummagene transcription factors
Study: PMC9691391
Set type: gene sets mined from supplementary tables of open-access papers
Resource: https://rummagene.com/

Genes (38):
- AK7 (adenylate kinase 7)
- ARMCX5-GPRASP2 (ARMCX5-GPRASP2 readthrough)
- BST1 (bone marrow stromal cell antigen 1)
- CAB39 (calcium binding protein 39)
- CABLES2 (Cdk5 and Abl enzyme substrate 2)
- CASP8 (caspase 8)
- CFAP45 (cilia and flagella associated protein 45)
- CHMP2A (charged multivesicular body protein 2A)
- DHX32 (DEAH-box helicase 32 (putative))
- EFCAB11 (EF-hand calcium binding domain 11)
- FBH1 (F-box DNA helicase 1)
- FGD1 (FYVE, RhoGEF and PH domain containing 1)
- GORASP1 (golgi reassembly stacking protein 1)
- GPRASP2 (G protein-coupled receptor associated sorting protein 2)
- HEATR4 (HEAT repeat containing 4)
- JAK2 (Janus kinase 2)
- KLHL7 (kelch like family member 7)
- MED4 (mediator complex subunit 4)
- MRPL36 (mitochondrial ribosomal protein L36)
- NAAA (N-acylethanolamine acid amidase)
- NDST2 (N-deacetylase and N-sulfotransferase 2)
- NOL4 (nucleolar protein 4)
- ODAD3 (outer dynein arm docking complex subunit 3)
- PANK4 (pantothenate kinase 4 (inactive))
- PGAP1 (post-GPI attachment to proteins inositol deacylase 1)
- POMP (proteasome maturation protein)
- PPP1R8 (protein phosphatase 1 regulatory subunit 8)
- RANBP2 (RAN binding protein 2)
- RARRES1 (retinoic acid receptor responder 1)
- RASA4 (RAS p21 protein activator 4)
- RASA4B (RAS p21 protein activator 4B)
- RBM15 (RNA binding motif protein 15)
- RPL13 (ribosomal protein L13)
- SEPTIN4 (septin 4)
- SLC16A9 (solute carrier family 16 member 9)
- TOP1 (DNA topoisomerase I)
- TSLIG3C (tRNA splicing ligase complex subunit 3C)
- WDR62 (WD repeat domain 62)
